# catecholamine metabolic process

Organism: Homo sapiens
Source: Harmonizome dataset GO Biological Process Annotations 2015
Set type: biological process

The chemical reactions and pathways involving any of a group of physiologically important biogenic amines that possess a catechol (3,4-dihydroxyphenyl) nucleus and are derivatives of 3,4-dihydroxyphenylethylamine. (Gene Ontology, GO_0006584)

Genes (40):
PRKN, DRD1, EPAS1, DRD2, GPR37, LRTOMT, TGFB2, DAO, GRIN2A, RNF180, AOC2, DRD4, MAOB, PAH, SULT1A2, SNCA, SPR, LY6E, PNMT, GATA3, HPRT1, SLC6A3, MTPN, NR4A2, AGTR2,
SULT1A1, GCH1, MAOA, HDC, SNCAIP, NPR1, COMT, RNLS, DRD3, TH, DDC, INSM1, ATP7A, SNCB, DBH

Link: http://amigo.geneontology.org/amigo/term/GO:0006584
